Organism: Homo sapiens
Source: Rat Genome Database disease ontology annotations
Evidence codes: EXP inferred from experiment; IAGP association of genotype and phenotype

Genes annotated directly (1):
- WT1 (WT1 transcription factor): EXP from CTD; IAGP from ClinVar; IAGP from OMIM; 12 more

Disease: Meacham Winn Culler Syndrome
Identifier: DOID:9007195
Synonyms: Meacham syndrome
Parent terms: is a 46,XY complete gonadal dysgenesis; is a congenital heart disease; is a syndrome
